# PMC1779567-gb-2006-7-7-r54-S1.xls-up-regulated-Unnamed 1

Organism: Homo sapiens
Source: Enrichr library Rummagene signatures
Set type: gene sets mined from supplementary tables of open-access papers
Resource: https://rummagene.com/

Labelled up (88):
IL2RB, PALM2AKAP2, PMAIP1, LGALS3, ANXA2, PTTG2, LAIR1, TP53INP1, SH3BGRL, SLC22A5, TRAF1, GPR83, BHLHE40, SHMT2, TMOD3, NFKBIA, HLA-DRB3, PTTG3P, CTSD, HLA-DRB5, YBX3, SLAMF1, HLA-DQB2, RGS16, SAT1,
NRP1, HSP90AA4P, PTTG1, SMC4, F5, GBP2, ENTPD1, SWAP70, IL2RA, ICAM1, CISH, CALM2, FABP5, CCR10, FOXP3, TNFRSF18, ICA1, CAPG, MYBL1, EZR, TNFRSF9, JCHAIN, BIRC3, PIM1, EPHX1,
TNFRSF4, HLA-DRB4, HS3ST3B1, GBP1, CTLA4, RGS1, ANXA2P2, KLRG1, HACD1, CD83, HLA-DRB1, HLA-DQB1, TRIB1, HLA-DRA, TIAM1, H2AZ1, SOCS2, ITGAE, ECM1, HSP90AA1, CAST, FABP5P3, HLA-DMA, CCRL2, GBP5,
NINJ2, EPSTI1, NIBAN1, GBP3, CD81, DUSP16, LAIR2, NCF4, IGF2R, CDH13, HPGD, TNFRSF25, FAS

Study: PMC1779567
